Set: USP11
Species: Homo sapiens
Database: Harmonizome dataset Pathway Commons Protein-Protein Interactions
Description: ubiquitin specific peptidase 11. Protein ubiquitination controls many intracellular processes, including cell cycle progression, transcriptional activation, and signal transduction. This dynamic process, involving ubiquitin conjugating enzymes and deubiquitinating enzymes, adds and removes ubiquitin. Deubiquitinating enzymes are cysteine proteases that specifically cleave ubiquitin from ubiquitin-conjugated protein substrates. This gene encodes a deubiquitinating enzyme which lies in a gene cluster on chromosome Xp11.23 [provided by RefSeq, Jul 2008] (NCBI Entrez Gene Database, 8237)
Link: http://www.ncbi.nlm.nih.gov/gene/8237
Set type: interacting protein
Association: protein-protein associations from low-throughput or high-throughput protein-protein interaction data
Measurement: association by data aggregation

Genes (423):
USP4, MYO6, PRMT3, GPX4, RB1, RBM15B, STK11, XPC, WWP2, CAPZA1, POLR2C, MSL3, RBBP7, PRPF8, DCAF1, PPP1CC, YBX1, MAPK14, EIF3CL, RPS4X, RPS19, RPL24, CCNT1, WDR33, ZNF579,
OTUD1, ALYREF, POLR2H, HNRNPAB, LONRF2, RYBP, BCLAF1, AHCYL1, RPS6KA4, MRPS22, KDM1A, ZMYM6, SPTLC1, PRKACA, EEF1A2, SIPA1L3, CBX8, TBL3, GARS1, AMOT, ATG5, GTSE1, FARSA, POLR1C, PSMC4,
RPS2, C1QBP, TCEAL9, OSBPL9, TUBA1A, CSNK2B, TECR, CDKN1A, CNBP, YAF2, SNRNP70, RRP1B, LANCL2, SIRT7, DHX57, KDM3A, CBX7, FOXK1, SKI, GTF2I, KIF23, MYL12A, BMAL1, NEDD8, CTNNA1,
SMARCC1, MLLT1, YBEY, TUBB4B, EIF4EBP3, UHRF1, MAZ, CMAS, TUBB, MAX, H2AJ, BECN1, TAF1, CIAO1, TCEAL2, ATG3, MKNK2, MRPL12, EWSR1, PSMD2, TMED2, STRADA, NUDCD3, ECT2, TP53,
SERBP1, RPL18A, CAND1, CDC27, OTUD5, MYH10, GTF3C3, DFFB, POLDIP2, UBB, RNF2, RPS25, FAM53C, ERH, EP300, YBX3, TSR1, DAP3, RPL23, NEB, TRIP12, CHCHD2, RCN1, CDC37, RPS6,
MARCKSL1, USP15, TCEAL1, SLC25A4, UVRAG, PRRC2B, MAP1LC3C, XRCC6, ATAD3B, HBA2, FBN2, ZNF516, ABCD3, MAP1LC3B2, AKAP11, EIF3I, MYCBP2, CTPS2, CBX6, IVNS1ABP, SART3, MYC, ZFP91, AGO3, RPS3,
DDX5, DDA1, CCDC8, PKN2, WWP1, RPL23A, RANBP9, RUBCN, TGFBR1, RELB, RPS14, KCTD6, RPL29, TROAP, SMAD7, RPS13, WDR5, H4C6, HSP90AA1, CLPTM1L, NOTCH1, RPLP0, RB1CC1, ITCH, ATG7,
RPAP3, SMARCA4, OSBP, STRADB, CUL4B, ZNF24, HECTD1, AFF4, GLCCI1, GYS1, SEC61A1, BUB3, NUP153, RPS23, FEM1A, ATG14, USP34, LZTS2, HNRNPU, GABARAPL2, GIGYF2, SUMO1, IQGAP1, AHCYL2, EIF3H,
TICAM2, PPP1CA, RPS5, TBP, WRNIP1, EIF3F, NET1, HSPA6, PDCD5, WRAP53, EEF2, EIF4B, SKIC8, EIF3E, FBXO45, TMED7, FAF1, SETDB1, SMURF2, ELOC, ATG4C, MRPS23, CCNA2, ARNT, CUL1,
KIAA0930, ATG16L1, PRKDC, UBR5, ZMYM4, RPL22, POLR2E, SIPA1L1, BMI1, ZRANB2, COPS2, RING1, SIPA1L2, RPL11, RPL27, CLK3, FAM117A, NASP, ENAH, FAM117B, PSMC1, PHC2, PSMC2, HNRNPA1, POLR1B,
SUPT4H1, ANP32B, SSX2IP, RPS11, RPL14, KEAP1, MAPKAPK3, CACYBP, WDR6, KLHL13, PPP1CB, RPL6, PCGF2, MRPS35, DDB1, PIK3C3, HADHA, CS, CDK9, FLNA, RPS16, MAP2K3, NRBF2, HNRNPM, FAM151B,
RBL2, FKBP5, RPL36, KLHL9, CSNK2A1, RAE1, PGAM5, NAP1L1, ANP32A, FNTA, FEM1C, HSPH1, RAD50, CBX2, CTBP2, KIAA0232, H2BC21, MAP1B, HAT1, PPP1R3F, HSPA8, SNRNP200, TRIM11, UBC, SRRM2,
NPM1, PRKAR1A, MAPKAPK2, HNRNPH3, H2BC15, RPL8, HNRNPA2B1, SMAD6, EIF3M, SEC23A, PRPF19, ATP1A1, SUMO2, RNF169, XPO7, CBX4, RPS9, RPL31, VARS1, RTRAF, UBE2O, CDKN2A, H1-2, SKIC3, SMC1A,
UBA52, NQO2, USP7, BRCA2, RPS27L, RPL10, CAB39, PSMC5, LIMS1, DYRK4, KLHL22, DYNLL1, POLR1A, MRPL17, RPL30, TFCP2, SIRT1, COPS4, TMED10, SPRYD3, KAT8, HSPA1B, BYSL, RPL18, RPS12,
TNRC6B, TMED1, GPC4, MPHOSPH9, DCAF7, CUL2, PPM1G, DDX3X, MRE11, AGO1, PKLR, RPLP2, UBD, CSNK2A2, H1-3, DDX21, HADHB, XIAP, ATG10, YME1L1, SNRPD1, CREBBP, CDIPT, PIK3R4, ATG4B,
PABPC1, THRAP3, RPS8, GRB2, PTGES3, GABARAP, OBSL1, TSLIG3A, RPS20, EP400, RPS15A, RPSA, S100A8, RPL10A, PHC3, UBR4, RPL28, PCK1, RPL4, MKNK1, RACK1, RPL32, DDX1, FBXO3, RPL7,
OSBPL10, PPARG, DYRK1B, EIF3A, MAMDC2, PGGT1B, RPL27A, RBL1, SF3A1, RTCB, PHC1, CAPZB, TIPIN, MRPS28, TMED9, SCHIP1, SET, DCAF16, MAD2L1, GMPS, TCEAL4, USP9X, NRF1
